Organism: Rattus norvegicus
Source: Enrichr library MoTrPAC 2023
Set type: genes responding to endurance training in rat tissues
Resource: https://motrpac-data.org/

Up-regulated or higher (11):
AABR07036411.1, Aqp11, Bphl, Cyp26b1, Cyp39a1, Eno2, Mboat7, Pgf, Pglyrp3, Snip1, Sptbn2

Down-regulated or lower (8):
AABR07035479.1, AABR07071482.1, Cetn3, Exoc7, Gzmc, LOC108348048, Nyap1, Zmiz2

Gene list: T30-Blood-Rna Female 4W
